# PMC8300563-Table 5.Xlsx-Hypo KS Up KS-Gene Up

Organism: Homo sapiens
Source: Enrichr library Rummagene signatures
Set type: gene sets mined from supplementary tables of open-access papers
Resource: https://rummagene.com/

Labelled up (206):
A2M, ABI3, ADAM12, ADAMTS5, ADORA2A, ADORA3, AIF1, AIM2, ALOX5AP, APOBR, ARHGAP15, ARHGAP25, ARHGAP9, ARHGEF3, ARSB, ASAP1, BATF2, C3AR1, CCDC141, CCDC167, CCR1, CCR5, CD177, CD247, CD27,
CD28, CD300A, CD300E, CD300LF, CD34, CD3D, CD48, CD53, CD72, CD80, CD86, CD93, CHRNA1, CLEC2D, CMKLR2, CMTM3, CMTM7, COL1A1, COL4A2, CPVL, CSF2RB, CYBA, CYTH4, DOCK10, DOCK8,
DRC11, DYNLT1, EMILIN1, ERG, ETS1, EVI2A, EVI2B, EXOC3L2, F2RL3, FAM107B, FAM124B, FAM78A, FAP, FASLG, FCMR, FERMT3, FILIP1, FSD1, FYB1, FYN, GIMAP4, GIMAP5, GIMAP8, GLIPR1, GMFG,
GNGT2, GPR171, GRAMD1A, GUCY1B1, GZMA, GZMB, GZMH, HAVCR2, HCLS1, HIC1, HK3, HLA-DMB, HLA-DRA, HS3ST3A1, IDO1, IFFO1, IL12RB1, IL16, IL7R, INPP5D, ISG20, ITGA4, ITGAL, JAK3, KIF21B,
KLHL3, KLHL6, LAMB1, LAPTM5, LCK, LCP2, LILRA1, LILRA2, LILRA3, LILRA4, LILRA6, LILRB1, LILRB2, LILRB5, LMO2, LOX, LY86, LY96, LYL1, LYVE1, MCTP1, MEF2C, MGAT4A, MMP2, MMRN1,
MNDA, MS4A7, MYO1G, MZB1, NCKAP1L, NLRC3, NLRC4, NOX4, NREP, OAS2, OLFML2B, OPCML, PARVG, PDE1A, PGS1, PHACTR2, PIK3CG, PKIG, PKN1, PLCB2, PLEKHO2, PNOC, POU2F2, PPP1R16B, PRF1,
PROB1, PROX1, PRR16, PRR5L, PTPN7, PTPRCAP, PXN, PYHIN1, RASGRF2, RASSF2, RCSD1, RFX8, RGS3, ROBO4, RPS6KA2, RTP4, SAMD3, SCIMP, SELPLG, SH2B3, SH2D2A, SH2D3C, SIGIRR, SIPA1, SIT1,
SLA, SLA2, SLAMF6, SLAMF8, SLC12A5, SLC5A4, SLC7A7, SNX20, SP140, SP140L, SPTA1, TBC1D10C, TCF4, TFPI, TIE1, TIGIT, TLR1, TLR4, TMC8, TMEM150B, TNFSF4, TOR4A, TPM3, TREM2, TRPM2,
UXS1, VAMP5, VOPP1, WIPF1, ZAP70, ZBP1

Study: PMC8300563
